Organism: Mus musculus
Source: Mouse Genome Informatics, Mammalian Phenotype annotations of single-gene genotypes

Genes whose perturbation gives this phenotype (69):
- 4933411K16Rik (RIKEN cDNA 4933411K16 gene): 4933411K16Rik<em1(IMPC)J>/4933411K16Rik<em1(IMPC)J>
- Agpat3 (1-acylglycerol-3-phosphate O-acyltransferase 3): Agpat3<tm1a(EUCOMM)Wtsi>/Agpat3<+>
- Amfr (autocrine motility factor receptor): Amfr<tm1a(KOMP)Wtsi>/Amfr<tm1a(KOMP)Wtsi>
- Arl14 (ADP-ribosylation factor-like 14): Arl14<em1(IMPC)J>/Arl14<em1(IMPC)J>
- Asl (argininosuccinate lyase): Asl<tm1Brle>/Asl<tm1Brle> PMID:22081021
- Baz2b (bromodomain adjacent to zinc finger domain, 2B): Baz2b<em1Hzhu>/Baz2b<em1Hzhu> PMID:35090595
- Casp8 (caspase 8): Casp8<em1Hbz>/Casp8<em1Hbz> PMID:35064213
- Cdkl2 (cyclin dependent kinase like 2): Cdkl2<tm1b(EUCOMM)Hmgu>/Cdkl2<tm1b(EUCOMM)Hmgu>
- Chd7 (chromodomain helicase DNA binding protein 7): Chd7<Whi>/Chd7<+> PMID:36232804
- Cldn23 (claudin 23): Cldn23<em1(IMPC)J>/Cldn23<em1(IMPC)J>
- Cog2 (component of oligomeric golgi complex 2): Cog2<tm1a(KOMP)Wtsi>/Cog2<+>
- Cyp2ab1 (cytochrome P450, family 2, subfamily ab, polypeptide 1): Cyp2ab1<tm1b(KOMP)Wtsi>/Cyp2ab1<tm1b(KOMP)Wtsi>
- Dbn1 (drebrin 1): Dbn1<tm1a(KOMP)Wtsi>/Dbn1<tm1a(KOMP)Wtsi>
- Eif4e3 (eukaryotic translation initiation factor 4E member 3): Eif4e3<tm1a(KOMP)Wtsi>/Eif4e3<tm1a(KOMP)Wtsi>
- Emg1 (EMG1 N1-specific pseudouridine methyltransferase): Emg1<tm1.1(KOMP)Wtsi>/Emg1<+>
- Fbrs (fibrosin): Fbrs<em1(IMPC)J>/Fbrs<+>
- Fbxo42 (F-box protein 42): Fbxo42<em1(IMPC)J>/Fbxo42<+>
- Fbxo48 (F-box protein 48): Fbxo48<em1(IMPC)J>/Fbxo48<em1(IMPC)J>
- Fkbp9 (FK506 binding protein 9): Fkbp9<tm1a(EUCOMM)Hmgu>/Fkbp9<tm1a(EUCOMM)Hmgu>
- Fto (FTO alpha-ketoglutarate dependent dioxygenase): Fto<tm1a(EUCOMM)Wtsi>/Fto<tm1a(EUCOMM)Wtsi>
- Ftsj1 (FtsJ RNA 2'-O-methyltransferase 1): Ftsj1<tm1b(EUCOMM)Wtsi>/Y
- G0s2 (G0/G1 switch gene 2): G0s2<tm1(KOMP)Vlcg>/G0s2<tm1(KOMP)Vlcg> PMID:24194501
- Gena382: Gena382/Gena382<+>
- Gmeb2 (glucocorticoid modulatory element binding protein 2): Gmeb2<em1(IMPC)J>/Gmeb2<+>
- Gpn1 (GPN-loop GTPase 1): Gpn1<em1(IMPC)J>/Gpn1<+>
- Hsd17b4 (hydroxysteroid (17-beta) dehydrogenase 4): Hsd17b4<em1(IMPC)Tcp>/Hsd17b4<+>
- Ide (insulin degrading enzyme): Ide<tm1a(EUCOMM)Wtsi>/Ide<tm1a(EUCOMM)Wtsi>
- Kazn (kazrin, periplakin interacting protein): Kazn<tm1a(EUCOMM)Wtsi>/Kazn<tm1a(EUCOMM)Wtsi>
- Kctd9 (potassium channel tetramerisation domain containing 9): Kctd9<em1Beij>/Kctd9<em1Beij> PMID:31024568
- Kif21b (kinesin family member 21B): Kif21b<tm1a(KOMP)Wtsi>/Kif21b<tm1a(KOMP)Wtsi>
- Lman1 (lectin, mannose-binding, 1): Lman1<Gt(XST010)Byg>/Lman1<Gt(XST010)Byg> PMID:29735583
- Lrig1 (leucine-rich repeats and immunoglobulin-like domains 1): Lrig1<tm1a(EUCOMM)Wtsi>/Lrig1<tm1a(EUCOMM)Wtsi> PMID:24652767
- Ltbp1 (latent transforming growth factor beta binding protein 1): Ltbp1<tm1a(EUCOMM)Wtsi>/Ltbp1<tm1a(EUCOMM)Wtsi>
- Lyplal1 (lysophospholipase-like 1): Lyplal1<em1Espel>/Lyplal1<em1Espel> PMID:36748836
- Macroh2a1 (macroH2A.1 histone): Macroh2a1<tm1.1Oxbo>/Macroh2a1<tm1.1Oxbo> PMID:31439048
- Mcfd2 (multiple coagulation factor deficiency 2): Mcfd2<tm1Dgi>/Mcfd2<tm1Dgi> PMID:29735583
- Miga2 (mitoguardin 2): Miga2<tm1a(KOMP)Wtsi>/Miga2<tm1a(KOMP)Wtsi>
- Ms4a7 (membrane-spanning 4-domains, subfamily A, member 7): Ms4a7<em1.1Jddl>/Ms4a7<em1.1Jddl> PMID:38478630
- Myd88 (myeloid differentiation primary response gene 88): Myd88<tm1Hlz>/Myd88<tm1Hlz> PMID:22586041
- Nf1 (neurofibromin 1): Nf1<tm1a(KOMP)Wtsi>/Nf1<+>
- Nmi (N-myc (and STAT) interactor): Nmi<em1Hhl>/Nmi<em1Hhl> PMID:29038465
- Nos2 (nitric oxide synthase 2, inducible): Nos2<tm1Lau>/Nos2<tm1Lau> PMID:19443702
- Npcd (neuronal pentraxin chromo domain): Npcd<em1(IMPC)J>/Npcd<em1(IMPC)J>
- Nr2c2 (nuclear receptor subfamily 2, group C, member 2): Nr2c2<tm1Amj>/Nr2c2<tm1Amj> PMID:20864514
- Nudt16l1 (nudix hydrolase 16 like 1): Nudt16l1<em1(IMPC)J>/Nudt16l1<em1(IMPC)J>
- Nup62cl (nucleoporin 62 C-terminal like): Nup62cl<em1(IMPC)J>/Y; Nup62cl<em1(IMPC)J>/Nup62cl<em1(IMPC)J>
- Or1e1c (olfactory receptor family 1 subfamily E member 1C): Or1e1c<em1(IMPC)Mbp>/Or1e1c<em1(IMPC)Mbp>
- Pex3 (peroxisomal biogenesis factor 3): Pex3<tm1a(EUCOMM)Wtsi>/Pex3<tm1a(EUCOMM)Wtsi>
- Pfas (phosphoribosylformylglycinamidine synthase (FGAR amidotransferase)): Pfas<em1(IMPC)J>/Pfas<+>
- Phactr1 (phosphatase and actin regulator 1): Phactr1<em1(IMPC)Mbp>/Phactr1<em1(IMPC)Mbp>
- Pik3c3 (phosphatidylinositol 3-kinase catalytic subunit type 3): Pik3c3<tm1a(EUCOMM)Wtsi>/Pik3c3<+>
- Rasal3 (RAS protein activator like 3): Rasal3<tm1.1Fuj>/Rasal3<tm1.1Fuj> PMID:25652366
- Rnf126 (ring finger protein 126): Rnf126<em1(IMPC)J>/Rnf126<+>
- S100a16 (S100 calcium binding protein A16): S100a16<em1.1Gpt>/S100a16<+> PMID:35914619
- Secisbp2l (SECIS binding protein 2-like): Secisbp2l<em1(IMPC)J>/Secisbp2l<em1(IMPC)J>
- Slc25a21 (solute carrier family 25 (mitochondrial oxodicarboxylate carrier), member 21): Slc25a21<tm1a(KOMP)Wtsi>/Slc25a21<tm1a(KOMP)Wtsi>
- Slc38a8 (solute carrier family 38, member 8): Slc38a8<em1Cya>/Slc38a8<em1Cya> PMID:36735752
- St18 (suppression of tumorigenicity 18): St18<tm1a(KOMP)Wtsi>/St18<tm1a(KOMP)Wtsi>
- Syngr2 (synaptogyrin 2): Syngr2<em1(IMPC)J>/Syngr2<em1(IMPC)J>
- Tmc6 (transmembrane channel-like gene family 6): Tmc6<tm1a(EUCOMM)Wtsi>/Tmc6<tm1a(EUCOMM)Wtsi>
- Tmem212 (transmembrane protein 212): Tmem212<em1(IMPC)J>/Tmem212<em1(IMPC)J>
- Trim27 (tripartite motif-containing 27): Trim27<tm1Sis>/Trim27<tm1Sis> PMID:24144979
- Trmt10a (tRNA methyltransferase 10A): Trmt10a<tm1a(EUCOMM)Wtsi>/Trmt10a<tm1a(EUCOMM)Wtsi>
- Ufl1 (UFM1 specific ligase 1): Ufl1<tm1a(EUCOMM)Wtsi>/Ufl1<+>
- Wwox (WW domain-containing oxidoreductase): Wwox<tm1Ria>/Wwox<tm1Ria> PMID:18487609
- Zfp532 (zinc finger protein 532): Zfp532<em1(IMPC)J>/Zfp532<+>
- Zfp551 (zinc finger protein 551): Zfp551<em1(IMPC)J>/Zfp551<em1(IMPC)J>
- Zkscan14 (zinc finger with KRAB and SCAN domains 14): Zkscan14<tm1a(EUCOMM)Wtsi>/Zkscan14<+>
- Zmynd12 (zinc finger, MYND domain containing 12): Zmynd12<em1(IMPC)J>/Zmynd12<em1(IMPC)J>

Phenotype: decreased circulating aspartate transaminase level
less than normal concentration in the blood of this enzyme, which catalyzes the reversible transfer of an amine group from l-glutamic acid to oxaloacetic acid, forming alpha-ketoglutaric acid and l-aspartic acid; aids in diagnosis of viral hepatitis and myocardial infarction
Identifier: MP:0005632
Synonyms: decreased circulating AAT level; decreased circulating ASAT level; decreased circulating aspartate aminotransferase level; decreased circulating serum glutamic oxaloacetic transaminase level; decreased circulating SGOT level; reduced circulating AAT level
Parent terms: is a abnormal circulating aspartate transaminase level; is a decreased circulating enzyme level
